# type 1 diabetes mellitus

Organism: Xenopus tropicalis
Source: Alliance of Genome Resources disease annotations
Evidence codes: IEA electronic annotation

A diabetes mellitus that is characterized by destruction of pancreatic beta cells resulting in absent or extremely low insulin production.

Associated genes (179):
- ace (angiotensin I converting enzyme): marker via orthology, IEA based on ACE (Hsa) | implicated via orthology, IEA based on ACE (Hsa)
- ache: marker via orthology, IEA based on ACHE (Hsa)
- acp1: implicated via orthology, IEA based on ACP1 (Hsa)
- adipoq: marker via orthology, IEA based on ADIPOQ (Hsa)
- adrb1: marker via orthology, IEA based on Adrb1 (Rno)
- aif1l: implicated via orthology, IEA based on Aif1 (Rno)
- aldh2: implicated via orthology, IEA based on ALDH2 (Hsa)
- aoc2: marker via orthology, IEA based on AOC3 (Hsa)
- aoc3: marker via orthology, IEA based on AOC3 (Hsa)
- apcs.2: marker via orthology, IEA based on CRP (Hsa)
- apcs.3: marker via orthology, IEA based on CRP (Hsa)
- apoa1: marker via orthology, IEA based on APOA1 (Hsa)
- apob: marker via orthology, IEA based on APOB (Hsa)
- apoe (apolipoprotein E): marker via orthology, IEA based on APOE (Hsa)
- apom: implicated via orthology, IEA based on APOM (Hsa)
- avp: implicated via orthology, IEA based on Avp (Rno)
- b2m: implicated via orthology, IEA based on B2M (Hsa), B2m (Mmu)
- bank1: implicated via orthology, IEA based on BANK1 (Hsa)
- bche: implicated via orthology, IEA based on BCHE (Hsa)
- bglap: marker via orthology, IEA based on BGLAP (Hsa), Bglap (Rno)
- btc: implicated via orthology, IEA based on BTC (Hsa)
- c3: marker via orthology, IEA based on C3 (Hsa)
- casp1 (caspase 1): marker via orthology, IEA based on Casp12 (Rno)
- casp3.2: implicated via orthology, IEA based on Casp3 (Mmu) | marker via orthology, IEA based on Casp3 (Rno)
- casp9: marker via orthology, IEA based on CASP9 (Hsa)
- cat: implicated via orthology, IEA based on Cat (Rno)
- cat.2: implicated via orthology, IEA based on Cat (Rno)
- cat.3 (catalase, gene 3): implicated via orthology, IEA based on Cat (Rno)
- cbl: marker via orthology, IEA based on Cbl (Rno)
- cblb: implicated via orthology, IEA based on Cblb (Rno); IEA based on CBLB (Hsa), Cblb (Rno)
- ccl5: implicated via orthology, IEA based on CCL5 (Hsa)
- ccr2: implicated via orthology, IEA based on CCR2 (Hsa), CCR5 (Hsa) | marker via orthology, IEA based on CCR5 (Hsa), Ccr5 (Rno)
- cd14: marker via orthology, IEA based on CD14 (Hsa)
- cd40: marker via orthology, IEA based on CD40 (Hsa)
- cd40lg: marker via orthology, IEA based on CD40LG (Hsa) | implicated via orthology, IEA based on Cd40lg (Rno)
- cd80 (CD80 molecule): implicated via orthology, IEA based on CD80 (Hsa)
- cd86: implicated via orthology, IEA based on CD86 (Hsa)
- cdk4: implicated via orthology, IEA based on Cdk4 (Mmu)
- cel.2: implicated via orthology, IEA based on CEL (Hsa)
- cfb: implicated via orthology, IEA based on CFB (Hsa)
- ciita: implicated via orthology, IEA based on Ciita (Mmu)
- clec16a: implicated via orthology, IEA based on CLEC16A (Hsa)
- cp: marker via orthology, IEA based on CP (Hsa)
- crp.1: marker via orthology, IEA based on CRP (Hsa)
- crp.2: marker via orthology, IEA based on CRP (Hsa)
- ctla4: implicated via orthology, IEA based on CTLA4 (Hsa)
- ctnna2: implicated via orthology, IEA based on Ctnna2 (Mmu)
- cxcl10: implicated via orthology, IEA based on Cxcl10 (Rno) | marker via orthology, IEA based on CXCL10 (Hsa)
- cxcl12: implicated via orthology, IEA based on CXCL12 (Hsa)
- cxcl9: implicated via orthology, IEA based on Cxcl10 (Rno) | marker via orthology, IEA based on CXCL10 (Hsa)
- cyp27b1: implicated via orthology, IEA based on CYP27B1 (Hsa)
- cyp2r1: implicated via orthology, IEA based on CYP2R1 (Hsa)
- ddx39b: implicated via orthology, IEA based on DDX39B (Hsa)
- dock8: implicated via orthology, IEA based on Dock8 (Rno)
- dusp1: marker via orthology, IEA based on Dusp1 (Rno)
- e2f1: implicated via orthology, IEA based on E2f1 (Mmu)
- edn1: marker via orthology, IEA based on EDN1 (Hsa)
- egfr: marker via orthology, IEA based on Egfr (Rno)
- eif2ak3: implicated via orthology, IEA based on EIF2AK3 (Hsa)
- ets1 (v-ets avian erythroblastosis virus E26 oncogene homolog 1): implicated via orthology, IEA based on ETS1 (Hsa)
- f7: implicated via orthology, IEA based on F7 (Hsa)
- fads2: marker via orthology, IEA based on Fads2 (Rno)
- fas: marker via orthology, IEA based on FAS (Hsa) | implicated via orthology, IEA based on Fas (Mmu)
- faslg: implicated via orthology, IEA based on Fasl (Mmu), Faslg (Rno) | marker via orthology, IEA based on FASLG (Hsa)
- foxp3: implicated via orthology, IEA based on FOXP3 (Hsa)
- fuca1: marker via orthology, IEA based on FUCA1 (Hsa)
- g6pd (glucose-6-phosphate dehydrogenase): marker via orthology, IEA based on G6PD (Hsa)
- gad2 (glutamate decarboxylase 2): implicated via orthology, IEA based on GAD2 (Hsa); IEA based on GAD2 (Hsa), Gad2 (Mmu)
- gal.2: marker via orthology, IEA based on GAL (Hsa), Gal (Rno)
- gc: implicated via orthology, IEA based on GC (Hsa)
- gh2: implicated via orthology, IEA based on GH1 (Hsa), Gh1 (Rno) | marker via orthology, IEA based on GH1 (Hsa)
- ghr: marker via orthology, IEA based on GHR (Hsa)
- gpx3: marker via orthology, IEA based on GPX3 (Hsa)
- gstm1 (glutathione S-transferase mu 1): implicated via orthology, IEA based on GSTM1 (Hsa)
- hbegf: implicated via orthology, IEA based on HBEGF (Hsa)
- hdac1: marker via orthology, IEA based on HDAC1 (Hsa)
- hdac2: marker via orthology, IEA based on HDAC2 (Hsa)
- hdac3: marker via orthology, IEA based on HDAC3 (Hsa)
- hnf1a: implicated via orthology, IEA based on HNF1A (Hsa)
- hsd11b2: marker via orthology, IEA based on HSD11B2 (Hsa)
- iapp: marker via orthology, IEA based on IAPP (Hsa)
- ica1: implicated via orthology, IEA based on ICA1 (Hsa)
- ifng: implicated via orthology, IEA based on Ifng (Mmu), Ifng (Rno)
- ifngr2: implicated via orthology, IEA based on Ifngr2 (Mmu)
- ifngr2.2: implicated via orthology, IEA based on Ifngr2 (Mmu)
- igf1: marker via orthology, IEA based on IGF1 (Hsa) | implicated via orthology, IEA based on IGF1 (Hsa)
- igf2: marker via orthology, IEA based on Igf2 (Rno)
- igf2r: implicated via orthology, IEA based on IGF2R (Hsa)
- il10: marker via orthology, IEA based on IL10 (Hsa)
- il18 (interleukin 18 gene 1): marker via orthology, IEA based on IL18 (Hsa)
- il1b: marker via orthology, IEA based on IL1B (Hsa)
- il1r1: implicated via orthology, IEA based on IL1R1 (Hsa), Il1r1 (Mmu)
- il6: implicated via orthology, IEA based on IL6 (Hsa) | marker via orthology, IEA based on IL6 (Hsa)
- ins (insulin): implicated via orthology, IEA based on INS (Hsa); IEA based on INS (Hsa), Ins1 (Mmu), Ins2 (Mmu), Ins2 (Rno)
- isl1 (ISL LIM homeobox 1): implicated via orthology, IEA based on ISL1 (Hsa)
- lgals3: marker via orthology, IEA based on Lgals3 (Rno)
- lipc: marker via orthology, IEA based on LIPC (Hsa)
- LOC100485927: marker via orthology, IEA based on TLR2 (Hsa) | implicated via orthology, IEA based on TLR2 (Hsa), Tlr2 (Mmu)
- LOC100488960 (metallothionein): implicated via orthology, IEA based on MT2A (Hsa)
- LOC100489487: implicated via orthology, IEA based on Prf1 (Mmu)
- LOC100491968: marker via orthology, IEA based on C3 (Hsa)
- LOC100492134: marker via orthology, IEA based on C3 (Hsa)
- LOC100492966: marker via orthology, IEA based on C3 (Hsa)
- LOC100493140: implicated via orthology, IEA based on Prf1 (Mmu)
- LOC100493300: implicated via orthology, IEA based on Prf1 (Mmu)
- LOC100494295: implicated via orthology, IEA based on BCHE (Hsa)
- LOC100494743: marker via orthology, IEA based on ICAM1 (Hsa) | implicated via orthology, IEA based on ICAM1 (Hsa)
- LOC100494903: marker via orthology, IEA based on ICAM1 (Hsa) | implicated via orthology, IEA based on ICAM1 (Hsa)
- LOC100496716: marker via orthology, IEA based on IL18 (Hsa)
- LOC100497748: marker via orthology, IEA based on THBD (Hsa)
- LOC100497762: marker via orthology, IEA based on C3 (Hsa)
- LOC100497914: marker via orthology, IEA based on C3 (Hsa)
- LOC101732506 (perforin-1): implicated via orthology, IEA based on Prf1 (Mmu)
- LOC101734099: marker via orthology, IEA based on C3 (Hsa)
- LOC105946938: marker via orthology, IEA based on IL1B (Hsa)
- LOC108646250 (complement C3): marker via orthology, IEA based on C3 (Hsa)
- LOC116406461: marker via orthology, IEA based on Ugt1a1 (Rno)
- LOC116406716: implicated via orthology, IEA based on TAP2 (Hsa)
- LOC116408818: implicated via orthology, IEA based on PTH (Hsa)
- lta (lymphotoxin alpha): implicated via orthology, IEA based on LTA (Hsa) | marker via orthology, IEA based on LTA (Hsa)
- mbd2: implicated via orthology, IEA based on Mbd2 (Mmu)
- mbl2: implicated via orthology, IEA based on MBL2 (Hsa)
- mhc2-daa (major histocompatibility complex, class II, DA alpha): implicated via orthology, IEA based on HLA-DPA1 (Hsa), HLA-DQA1 (Hsa); IEA based on HLA-DQA1 (Hsa)
- mhc2-dab: implicated via orthology, IEA based on HLA-DPB1 (Hsa), HLA-DQB1 (Hsa), HLA-DRB1 (Hsa); IEA based on HLA-DQB1 (Hsa), HLA-DRB1 (Hsa)
- mthfr: implicated via orthology, IEA based on MTHFR (Hsa)
- ncam1: marker via orthology, IEA based on NCAM1 (Hsa)
- neurod1: implicated via orthology, IEA based on NEUROD1 (Hsa)
- nos2: implicated via orthology, IEA based on Nos2 (Mmu)
- notch4: implicated via orthology, IEA based on NOTCH4 (Hsa)
- parp1: implicated via orthology, IEA based on Parp1 (Mmu)
- pdx1: implicated via orthology, IEA based on Pdx1 (Mmu)
- plat (plasminogen activator, tissue): marker via orthology, IEA based on PLAT (Hsa)
- pon2: marker via orthology, IEA based on PON1 (Hsa)
- prf1: implicated via orthology, IEA based on Prf1 (Mmu)
- prf1.2: implicated via orthology, IEA based on Prf1 (Mmu)
- prrc2a: implicated via orthology, IEA based on PRRC2A (Hsa)
- prss1: marker via orthology, IEA based on Prss2 (Rno)
- ptpn22: implicated via orthology, IEA based on PTPN22 (Hsa); IEA based on PTPN22 (Hsa), Ptpn22 (Rno)
- ptprn: implicated via orthology, IEA based on PTPRN (Hsa), Ptprn (Rno)
- ptprn2: implicated via orthology, IEA based on PTPRN2 (Hsa), Ptprn2 (Mmu)
- ran: implicated via orthology, IEA based on RAN (Hsa)
- retn.3: marker via orthology, IEA based on RETN (Hsa)
- rspo1: marker via orthology, IEA based on Rspo1 (Rno)
- runx2: marker via orthology, IEA based on Runx2 (Rno)
- sell: implicated via orthology, IEA based on Sell (Mmu)
- senp1 (SUMO specific peptidase 1): implicated via orthology, IEA based on Senp1 (Mmu)
- serpinf1: marker via orthology, IEA based on SERPINF1 (Hsa)
- sh2b3: implicated via orthology, IEA based on SH2B3 (Hsa)
- slc11a1: implicated via orthology, IEA based on SLC11A1 (Hsa)
- slc18a2: implicated via orthology, IEA based on Slc18a2 (Rno) | marker via orthology, IEA based on SLC18A2 (Hsa)
- sod1: implicated via orthology, IEA based on SOD1 (Hsa)
- sod2: implicated via orthology, IEA based on SOD2 (Hsa)
- srebf2: implicated via orthology, IEA based on SREBF2 (Hsa)
- stat4: implicated via orthology, IEA based on Stat4 (Mmu)
- tap1: implicated via orthology, IEA based on TAP1 (Hsa)
- tap2: implicated via orthology, IEA based on TAP2 (Hsa)
- tbp: implicated via orthology, IEA based on TBP (Hsa)
- tf: implicated via orthology, IEA based on TF (Hsa)
- tgfb1: marker via orthology, IEA based on TGFB1 (Hsa)
- thbd: marker via orthology, IEA based on THBD (Hsa)
- timp1: marker via orthology, IEA based on TIMP1 (Hsa)
- timp2: marker via orthology, IEA based on TIMP2 (Hsa)
- tlr2: marker via orthology, IEA based on TLR2 (Hsa) | implicated via orthology, IEA based on TLR2 (Hsa), Tlr2 (Mmu)
- tlr3: implicated via orthology, IEA based on TLR3 (Hsa)
- tnf (tumor necrosis factor): implicated via orthology, IEA based on TNF (Hsa)
- tnfrsf11b (tumor necrosis factor receptor superfamily member 11b): marker via orthology, IEA based on Tnfrsf11b (Rno)
- tnfsf10: marker via orthology, IEA based on TNFSF10 (Hsa)
- tnfsf11: marker via orthology, IEA based on Tnfsf11 (Rno)
- try10: marker via orthology, IEA based on Prss2 (Rno)
- ugt1a1: marker via orthology, IEA based on Ugt1a1 (Rno)
- vav1: marker via orthology, IEA based on Vav1 (Rno)
- vcam1: marker via orthology, IEA based on VCAM1 (Hsa)
- vwf: marker via orthology, IEA based on Vwf (Rno)
- wfs1: implicated via orthology, IEA based on WFS1 (Hsa)
- XB5734592: implicated via orthology, IEA based on Ighm (Mmu)
- XB5857568: marker via orthology, IEA based on APOA1 (Hsa)
- xylt1: implicated via orthology, IEA based on XYLT1 (Hsa)
- yy1: implicated via orthology, IEA based on Yy1 (Rno)
- zpbp2: marker via orthology, IEA based on ZPBP2 (Hsa)

Further genes annotated to more specific terms (3):
- cisd2 (CDGSH iron sulfur domain 2)
- hkdc1 (hexokinase domain containing 1)
- igf3 (insulin-like growth factor 3)

Identifier: DOID:9744
Synonyms: autoimmune diabetes; brittle diabetes mellitus; CHILDHOOD ONSET DIABETES MELLITUS; diabetes mellitus, type I; IDDM; IDDM1
Parent terms: is a autoimmune disease of endocrine system; is a primary immunodeficiency disease; is a diabetes mellitus
Child terms with annotated genes: latent autoimmune diabetes in adults (1); Wolcott-Rallison syndrome (1); immune dysregulation-polyendocrinopathy-enteropathy-X-linked syndrome (2); type 1 diabetes mellitus 2 (4); type 1 diabetes mellitus 7 (1); type 1 diabetes mellitus 20 (1); type 1 diabetes mellitus 22 (1); Wolfram syndrome (2)
